Disease: Mowat-Wilson syndrome
Species: Homo sapiens
Database: Alliance of Genome Resources disease annotations
Description: A syndrome characterized by distinctive facial features, intellectual disability, delayed development, Hirschsprung disease and has material basis in de novo heterozygous mutation in the ZEB2 gene on chromosome 2q22.
Identifier: DOID:0060485
Synonyms: Hirschsprung disease mental retardation syndrome; microcephaly, mental retardation, and distinct facial featrues, with or without Hirschprung disease; microcephaly, mental retardation, and distinct facial features, with or without Hirschsprung disease; MOWS; ZEB2-RELATED CONDITION
Parent terms: is a autosomal dominant disease; is a Hirschsprung's disease; is a intellectual disability; is a microcephaly; is a syndrome; is a Facies
Evidence codes: IAGP association of genotype and phenotype; IEA electronic annotation

Associated genes (1):
- ZEB2 (zinc finger E-box binding homeobox 2): implicated, IAGP | implicated via orthology, IEA based on Zeb2 (Mmu)
